Organism: Mus musculus
Source: Mouse Genome Informatics, Mammalian Phenotype annotations of single-gene genotypes

Genes whose perturbation gives this phenotype (1):
- Tmem268 (transmembrane protein 268): Tmem268<em1Cheyy>/Tmem268<em1Cheyy> PMID:38730209

Further genes annotated to more specific terms (6):
Cav1, Asah1, Adar, Aire, Pld4, Sros1

Phenotype: increased chemokine level
more than the normal levels of any of the class of pro-inflammatory cytokines that attract and activate leukocytes
Identifier: MP:0014431
Synonyms: elevated chemokine level
Parent terms: is a abnormal chemokine level; is a increased cytokine level
Child terms with annotated genes: increased circulating chemokine level (4); increased CXCL10 level (6)
